Organism: Homo sapiens
Source: miEAA, miRPathDB GO Biological process mature

microRNAs (1):
hsa-miR-10a-5p

microRNA set: positive regulation of neuron projection arborization
